Organism: Escherichia coli K-12
Source: Gene Ontology annotations
Aspect: molecular function
Evidence codes: IEA electronic annotation

Genes annotated directly (1):
- rsmF (16S rRNA m(5)C1407 methyltransferase): enables, IEA

GO term: tRNA (cytidine-N5)-methyltransferase activity
Catalysis of the reaction: a cytidine in tRNA + S-adenosyl-L-methionine = a 5-methylcytidine in tRNA + S-adenosyl-L-homocysteine + H+. This modification can occur on several residues, including cytidine(34), cytidine(40), cytidine(48), and cytidine(49).
Identifier: GO:0016428
Synonyms: tRNA (cytidine-5-)-methyltransferase activity; tRNA (cytosine-5-)-methyltransferase activity
Parent terms: is a tRNA (cytidine) methyltransferase activity
